microRNA set: cellular protein localization
Species: Homo sapiens
Database: miEAA, miRPathDB GO Biological process mature

microRNAs (68):
- hsa-miR-210-3p
- hsa-miR-21-5p
- hsa-miR-200a-3p
- hsa-miR-144-3p
- hsa-miR-103a-3p
- hsa-miR-324-3p
- hsa-miR-195-5p
- hsa-miR-744-5p
- hsa-miR-6838-5p
- hsa-miR-3152-3p
- hsa-let-7b-5p
- hsa-miR-451a
- hsa-miR-93-5p
- hsa-miR-30a-5p
- hsa-miR-92a-3p
- hsa-miR-214-3p
- hsa-miR-26a-5p
- hsa-miR-205-5p
- hsa-miR-16-5p
- hsa-miR-641
- hsa-miR-125b-5p
- hsa-miR-34a-5p
- hsa-miR-100-5p
- hsa-miR-342-3p
- hsa-miR-149-5p
- hsa-miR-27a-3p
- hsa-miR-517b-3p
- hsa-miR-143-3p
- hsa-miR-155-5p
- hsa-miR-31-5p
- hsa-miR-223-3p
- hsa-miR-1180-3p
- hsa-miR-497-5p
- hsa-miR-193a-3p
- hsa-miR-185-5p
- hsa-miR-141-3p
- hsa-miR-96-5p
- hsa-miR-128-3p
- hsa-miR-517c-3p
- hsa-miR-331-3p
- hsa-miR-1-3p
- hsa-miR-126-3p
- hsa-miR-92b-3p
- hsa-miR-186-5p
- hsa-miR-199a-5p
- hsa-miR-15a-5p
- hsa-miR-221-3p
- hsa-miR-378a-3p
- hsa-miR-15b-5p
- hsa-miR-1296-5p
- hsa-miR-148a-3p
- hsa-miR-222-3p
- hsa-miR-3617-5p
- hsa-miR-193b-3p
- hsa-miR-18a-5p
- hsa-miR-484
- hsa-miR-218-5p
- hsa-miR-125a-5p
- hsa-miR-615-3p
- hsa-let-7a-5p
- hsa-miR-493-3p
- hsa-miR-1301-3p
- hsa-miR-877-3p
- hsa-miR-22-3p
- hsa-miR-424-5p
- hsa-miR-138-5p
- hsa-miR-423-3p
- hsa-miR-503-5p
